Organism: Mus musculus
Source: CellMarker 2.0
Tissue: Spleen
Condition: Chronic viral infection

Marker genes (2):
- Slamf6 (SLAM family member 6): reported as Ly108; experiment (PMID 33123174)
- Pdcd1 (programmed cell death 1): reported as PD-1; experiment (PMID 33123174)

Cell type: Exhausted CD8+ T cell precursor, Spleen, Chronic viral infection
Papers: Helpless Priming Sends CD8+ T Cells on the Road to Exhaustion. Frontiers in immunology 2020 (PMID 33123174)
